Organism: Homo sapiens
Source: DisGeNET, all sources
Class: Disease or Syndrome

Score below 0.1, mostly text-mined (7):
ANG, CD34, CCN2, MYP2, VEGFA, BEST1, C20orf181

Disease: Choroidal neovascular membrane (disorder)
UMLS: C1282209
